Organism: Danio rerio
Source: Gene Ontology annotations
Aspect: molecular function
Evidence codes: IDA direct assay; IEA electronic annotation; ISS sequence or structural similarity

Genes annotated directly (7):
- flvcr2a: enables, IDA PMID:38302740; IEA
- flvcr2b: enables, IDA PMID:38302740; IEA
- slc25a48 (solute carrier family 25 member 48): enables, ISS; IEA
- slc44a4 (solute carrier family 44 member 4): enables, ISS
- slc5a7a (solute carrier family 5 member 7a): enables, IEA
- slc5a7b: enables, IEA
- zgc:63569 (zgc:63569): enables, ISS

GO term: choline transmembrane transporter activity
Enables the transfer of choline from one side of a membrane to the other. Choline (2-hydroxyethyltrimethylammonium) is an amino alcohol that occurs widely in living organisms as a constituent of certain types of phospholipids and in the neurotransmitter acetylcholine.
Identifier: GO:0015220
Synonyms: choline permease activity
Parent terms: is a transmembrane transporter activity
Child terms with annotated genes: choline:sodium symporter activity (1)
